Transcription factor: ZNF736 (zinc finger protein 736)
Species: Homo sapiens
Database: ChEA3 tissue library, lung
Content: genes co-expressed with the factor in samples of this tissue

Co-expressed genes (300):
FRYL, ZNF528, ZBTB37, FER, ALG10B, SZT2, PUS7L, ZNF107, ZNF43, CTD-2245F17.3, DDHD1, NBPF9, ZNF562, ZNF224, ZNF83, ZNF493, B4GALNT2, SCART1, SHPRH, ZNF37BP, ZNF525, INTU, ZNF480, ADAM32, RASAL2,
ODF2L, ZNF621, ALPK1, SPTLC3, SFT2D2, ZNF681, ZNF124, NBPF10, TIGD1, MGA, ANKRD20A19P, ZNF667, REV3L, SRD5A1, ZSCAN30, FBXO15, CCDC144BP, UBN2, ZNF529, DYNAP, USP33, KLF8, ERVW-1, CTD-2554C21.2, PPIP5K2,
SHOC1, RP11-9J18.1, NOPCHAP1, ZNF680, CYP46A1, CCSER1, ZNF28, APOL4, ZFYVE26, AGO3, RP11-47I22.4, CLN5, ZNF471, PEAK1, TTC34, ZNF714, KIAA1328, FRK, ZNF519, POLR1HASP, SYT16, RP11-1023L17.1, ZNF678, PDE4DIP, XAF1,
FSIP2, MTAP, CECR7, ZNF841, ABCC9, RP11-536C10.3, CCDC169, RP11-484L7.2, ZNF429, ZNF506, CFAP69, ZNF280D, CCDC125, AP002962.1, ZC3H11D, STK3, APOL6, GK5, TEX15, FAM228B, UGT8, TTC6, ACOT11, CYP2E1, UBA6,
ZNF264, MIPOL1, TBC1D32, FAM241A, ZNF445, ZNF91, CAPS2, TOR1AIP2, ACSM2A, ZNF788P, ANGEL2, SPATA6L, RP11-749H20.3, STK33, WASH5P, ZNF675, COL28A1, CLASP2, VPS13B, PFN1P2, UNC80, MAB21L3, GSTM2, PRR14L, HLA-L,
ZNF814, GTF2IP20, ANKRD36BP2, RPAP2, C4BPB, MYLK3, PLEKHA5, TUT4, RASEF, PGBD2, NXNL2, EFCAB3, AC024560.3, THUMPD1, RP11-1023L17.2, BNIP3P24, TEX35, KCNB1, RP11-453N18.1, GADL1, FCRL5, TEX9, PGM5P2, DCHS2, CCDC144A,
ADAMTSL3, ZNF670-ZNF695, KPNA5, ATP10B, AL023806.1, ATP9B, SLC22A25, MTRFR, ASPA, FGF13, DGKH, KMT2C, HPS4, ZNF717, HTRA4, MYORG, ARFGEF1, PARP15, EPPIN, ACADSB, LCLAT1, IGFL4, ABCA9, SETMAR, BAZ2B,
CFLAR, MBD5, SULT1B1, RP11-526A4.1, ZNF441, ZNF532, TMED8, POTEC, ZNF571, TSHZ2, ZNF676, HYDIN2, ZNF254, HELB, NSUN5P1, CCDC122, TET2, DOP1A, KANSL1L, CYB5R4, EFCAB6, ATXN3, ZNF727, FAM47E, GOLGA2P5,
ANKRD20A3P, AVL9, TECRL, TMEM212, DICER1, RP5-1063M23.3, PCDHA4, ZNF626, REL, NPIPB4, FAM120C, RP11-726G1.1, AKAP6, HTN1, CYB5R5, ZNF702P, NAPG, TBC1D29P, TMEM182, CHD7, OPHN1, CACNB4, NEDD4, RDH16, FAM111B,
ELK4, CPN2, DBT, RP11-646I6.3, UBR5, RP11-504P24.3, ZNF813, PATE4, SH3BP2, LRIG2, NEGR1, KCNC4, RGMA, DELEC1, TBC1D8B, USP6, ZNF780A, AC008072.1, L2HGDH, DMD, ZNF426, PACRGL, SCRN3, LINC02898, CCDC30,
DNAJC10, USP25, WTIP, NFX1, ZNF431, AAK1, ZNF37A, MDN1, EYS, LPP, ZDHHC15, EPB41L4A, RP1-76C18.1, MTRNR2L1, ZNF793, BLOC1S6, BNIP3P39, REDIC1, ASH1L, TPH2, ANKRD20A8P, ZNF117, WDFY3, ASB3, ASTN2,
ZNF585A, SERPINA10, MTARC1, LDHAL6CP, HLA-DQA1, CHP2, DPY19L2P2, GLIPR1L2, MTR, MPV17L, ERCC6, ORC4, ZNG1A, ZC3H6, RGSL1, SHC4, GOLGA6L9, RP11-153M7.3, ERVFRD-1, S100PBP, WDPCP, SCD5, ZMYM2, FGGY, SPP2
